Parkinson's disease
Drosophila melanogaster, Alliance of Genome Resources disease annotations

A synucleinopathy that has material basis in degeneration of the central nervous system that often impairs motor skills, speech, and other functions.

Identifier: DOID:14330
Synonyms: idiopathic Parkinson's disease; idiopathic Parkinson disease; Lewy Body Parkinson's Disease; Lewy Body Parkinson Disease; Paralysis Agitans; Parkinson disease
Parent terms: is a synucleinopathy; is a Parkinsonism
Child terms with annotated genes: late onset Parkinson's disease (15); early-onset Parkinson's disease (18); dopamine transporter deficiency syndrome (2); mitochondrial Parkinson's disease (2); amyotrophic lateral sclerosis-parkinsonism/dementia complex 1 (1)
Evidence codes: IEA electronic annotation

Associated genes (209):
- CtsB: implicated, CEA (P{GD6407}unspecified) PMID:36835737
- Hmgcr: implicated via orthology, IEA based on HMGCR (Hsa)
- Nedd8: marker via orthology, IEA based on NEDD8 (Hsa)
- Spase25: implicated via orthology, IEA based on spcs-2 (Cel)
- Vps35: implicated, CEA (Vps35<MH20>|Vps35<E42>|PBac{UAS-Vps35.D650N}unspecified) PMID:26251041; CEA (Vps35<MH20>|Vps35<E42>|PBac{UAS-Hsap\VPS35.D620N}unspecified) PMID:26251041; CEA (Vps35<MH20>|Vps35<E42>|PBac{UAS-Hsap\VPS35.R524W}unspecified) PMID:26251041; 6 more | implicated via orthology, IEA based on VPS35 (Hsa), VPS35 (Sce), Vps35 (Mmu)
- Vps13: implicated via orthology, IEA based on VPS13 (Sce)
- Mvl: implicated via orthology, IEA based on SLC11A2 (Hsa)
- Pink1: implicated, CEC (Pink1<B9>) PMID:24441527; CEC (Pink1<B9>) PMID:25743185; CEC (Pink1<B9>) PMID:25612572; 71 more | implicated via orthology, IEA based on PINK1 (Hsa), Pink1 (Rno), pink-1 (Cel), pink1 (Dre)
- Sod2: implicated via orthology, IEA based on SOD2 (Sce)
- ND-24L: implicated via orthology, IEA based on NDUFV2 (Hsa)
- Dark: marker via orthology, IEA based on APAF1 (Hsa)
- Abl: marker via orthology, IEA based on ABL1 (Hsa), Abl1 (Rno)
- Appl (beta amyloid protein precursor-like): implicated via orthology, IEA based on APP (Hsa)
- 5-HT1B: implicated via orthology, IEA based on Htr1a (Rno)
- Jheh1: implicated via orthology, IEA based on EPHX1 (Hsa)
- DJ-1alpha: implicated, CEA (P{UAS-DJ-1α-RNAi}unspecified) PMID:16155123; CEA (dj-1β<Δ93>|DJ-1α<Δ72>) PMID:20457924; CEA (P{UAS-DJ-1α-RNAi}unspecified) PMID:19723328 | implicated via orthology, IEA based on PARK7 (Hsa); IEA based on PARK7 (Hsa), Park7 (Rno), djr-1.1 (Cel), djr-1.2 (Cel), park
- Hipk: implicated via orthology, IEA based on hpk-1 (Cel)
- ND-24: implicated via orthology, IEA based on NDUFV2 (Hsa)
- Jhedup: marker via orthology, IEA based on ACHE (Hsa)
- CG43366: marker via orthology, IEA based on SERPINF1 (Hsa)
- kermit (kermit): implicated via orthology, IEA based on gipc-1 (Cel)
- Uch: implicated, CEA (Pink1<B9>|Uch<KO>) PMID:34244144; CEA (P{EP}park<1>|Uch<KO>) PMID:34244144; CEA (P{GD11265}unspecified) PMID:29535397 | implicated via orthology, IEA based on UCHL1 (Hsa); IEA based on ubh-1 (Cel)
- AMPKalpha: implicated, CEA (P{TRiP.JF01951}unspecified) PMID:34767944
- glob1: marker via orthology, IEA based on HBB (Hsa)
- Gba1b: implicated, CEA (Mi{ET1}Gba1b<MB03039>|Df(3R)GBA1<ΔTT>) PMID:33539341; CEA (Mi{ET1}Gba1b<MB03039>) PMID:33539341; CEA (Mi{ET1}Gba1a<MB02296>|Mi{ET1}Gba1b<MB03039>) PMID:27162249; 1 more | implicated via orthology, IEA based on GBA1 (Hsa)
- mt:ND3: implicated via orthology, IEA based on MT-ND3 (Hsa), Mt-nd3 (Rno)
- Fdh (Formaldehyde dehydrogenase): implicated via orthology, IEA based on Adh7 (Mmu)
- Unc-76: marker via orthology, IEA based on Fez1 (Rno)
- 5-HT1A: implicated via orthology, IEA based on Htr1a (Rno)
- Hsc70-1: implicated via orthology, IEA based on HSPA8 (Hsa) | marker via orthology, IEA based on HSPA8 (Hsa), Hspa8 (Rno)
- Atg7: implicated via orthology, IEA based on Atg7 (Mmu)
- nAChRbeta1: implicated via orthology, IEA based on CHRNB3 (Hsa)
- Mcr: implicated via orthology, IEA based on A2M (Hsa)
- AP-1gamma: implicated via orthology, IEA based on APL4 (Sce)
- HDAC6: implicated via orthology, IEA based on hda-6 (Cel)
- Vmat: marker via orthology, IEA based on SLC18A2 (Hsa), Slc18a2 (Rno) | implicated via orthology, IEA based on SLC18A2 (Hsa); IEA based on Slc18a2 (Rno)
- Pgk: implicated, CEA (P{TRiP.GL00101}unspecified) PMID:32758590; CEA (P{KK102941}unspecified) PMID:32758590
- GstT4: implicated via orthology, IEA based on GSTT1 (Hsa)
- dj-1beta: implicated, CEA (dj-1β<Δ93>|DJ-1α<Δ72>) PMID:20457924; CEA (dj-1β<Δ93>) PMID:20457924; CEA (dj-1β<ex54>) PMID:23593018 | implicated via orthology, IEA based on PARK7 (Hsa), Park7 (Rno), djr-1.1 (Cel), djr-1.2 (Cel), park; IEA based on PARK7 (Hsa)
- CG8299: implicated via orthology, IEA based on KLK6 (Hsa)
- amd: implicated via orthology, IEA based on DDC (Hsa), Ddc (Rno) | marker via orthology, IEA based on Ddc (Rno)
- DCTN1-p150: implicated via orthology, IEA based on dctn1a (Dre)
- Hsf: implicated via orthology, IEA based on Hsf1 (Rno)
- gskt: implicated via orthology, IEA based on Gsk3b (Rno)
- tau: implicated via orthology, IEA based on MAPT (Hsa)
- anne: implicated via orthology, IEA based on ATP13A2 (Hsa), catp-6 (Cel)
- Rpt2: implicated, CEA (P{TRiP.HMS00104}unspecified) PMID:32715147
- Try29F: implicated via orthology, IEA based on KLK6 (Hsa)
- ringer: implicated, CEA (ringer<915>) PMID:34193896
- CG33181: implicated, CEA (P{GD16951}unspecified) PMID:36835737
- Chchd2: implicated, CEA (P{?EPgy2}Chchd2<H43>) PMID:28589937; CEA (Chchd2<null>) PMID:28589937
- Hsp60C: marker via orthology, IEA based on Hspd1 (Rno)
- mt:ND2: implicated via orthology, IEA based on MT-ND2 (Hsa)
- tefu: implicated via orthology, IEA based on ATM (Hsa)
- EndoA (Endophilin A): implicated via orthology, IEA based on SH3GL2 (Hsa)
- Hrs: implicated via orthology, IEA based on VPS27 (Sce)
- CG7156: implicated, CEA (P{GD10657}unspecified) PMID:36835737
- Mul1: implicated, CEA (Mul1<A6>) PMID:31138137
- lic: implicated via orthology, IEA based on sek-1 (Cel)
- Tif-IA: implicated via orthology, IEA based on Rrn3 (Mmu)
- LPCAT: marker via orthology, IEA based on LPCAT1 (Hsa)
- Nak: implicated via orthology, IEA based on sel-5 (Cel)
- Gli: implicated via orthology, IEA based on glit-1 (Cel)
- ple: marker via orthology, IEA based on TH (Hsa), Th (Rno) | implicated via orthology, IEA based on TH (Hsa), Th (Rno), cat-2 (Cel) | implicated, CEA (P{UAS-DTH2}unspecified) PMID:27762066
- Hsp60B: marker via orthology, IEA based on Hspd1 (Rno)
- GstO2: implicated via orthology, IEA based on GSTO1 (Hsa), GSTO2 (Hsa)
- en: implicated via orthology, IEA based on EN1 (Hsa), En1 (Mmu)
- shps: implicated via orthology, IEA based on MAOB (Hsa) | marker via orthology, IEA based on Maob (Rno)
- key: marker via orthology, IEA based on Optn (Rno)
- Ddc: marker via orthology, IEA based on Ddc (Rno) | implicated via orthology, IEA based on DDC (Hsa), Ddc (Rno)
- GstT1: implicated via orthology, IEA based on GSTT1 (Hsa)
- CrebB: implicated via orthology, IEA based on CREB1 (Hsa)
- Arpc3A: implicated via orthology, IEA based on Arpc3 (Rno)
- CG43373: implicated via orthology, IEA based on Adcy5 (Mmu)
- Torsin: implicated via orthology, IEA based on tor-2 (Cel)
- HtrA2: implicated, CEA (P{GD13932}unspecified) PMID:27848260; CEA (P{GMR-HtrA2.ΔPDZ}unspecified) PMID:18259196; CEA (HtrA2<Δ1>) PMID:19282869 | implicated via orthology, IEA based on HTRA2 (Hsa)
- CG12116: implicated via orthology, IEA based on Spr (Mmu)
- mtDNA-helicase: implicated via orthology, IEA based on Twnk (Mmu)
- AstC-R2: implicated via orthology, IEA based on npr-24 (Cel)
- htt: implicated via orthology, IEA based on HTT (Hsa)
- GstO1 (Glutathione S transferase O1): implicated via orthology, IEA based on GSTO1 (Hsa), GSTO2 (Hsa)
- mt:ND4: implicated via orthology, IEA based on MT-ND4 (Hsa)
- spok: implicated via orthology, IEA based on CYP1A1 (Hsa)
- CG5961: implicated, CEA (P{TRiP.JF01332}unspecified) PMID:27173356; CEA (P{EP}CG5961<G4347>) PMID:27173356
- Grx1t: implicated via orthology, IEA based on glrx-10 (Cel)
- nAChRbeta2: implicated via orthology, IEA based on CHRNB3 (Hsa)
- park: implicated, CEC (park<25>) PMID:19684592; CEA (park<Δ21>|park<25>) PMID:25743185; CEC (park<25>) PMID:21383066; 60 more | implicated via orthology, IEA based on PRKN (Hsa), Prkn (Rno), pdr-1 (Cel), prkn (Dre) | marker via orthology, IEA based on PRKN (Hsa)
- GstO3: implicated via orthology, IEA based on GSTO1 (Hsa), GSTO2 (Hsa)
- Pgi: implicated via orthology, IEA based on gpi-1 (Cel)
- Pisd (Phosphatidylserine decarboxylase): implicated via orthology, IEA based on PSD1 (Sce)
- Hr96: implicated via orthology, IEA based on VDR (Hsa)
- Atg9: implicated, CEA (P{TRiP.JF02891}unspecified) PMID:37862221; CEA (P{GD2029}unspecified) PMID:37862221
- Est-P: marker via orthology, IEA based on ACHE (Hsa)
- TFAM: implicated via orthology, IEA based on TFAM (Hsa), Tfam (Mmu); IEA based on TFAM (Hsa)
- InR (Insulin-like receptor): implicated via orthology, IEA based on Igf1r (Rno), daf-2 (Cel) | marker via orthology, IEA based on IGF1R (Hsa)
- Buffy (buffy): implicated, CEA (P{UAS-Buffy.RNAi}unspecified) PMID:27192974
- Parp1: implicated via orthology, IEA based on PARP1 (Hsa)
- Lrrk: implicated, CEA (Lrrk<ex1>) PMID:27648340; CEA (Lrrk<ex1>) PMID:26727265; CEA (PBac{RB}Lrrk<e03680>) PMID:26216903; 11 more | implicated via orthology, IEA based on lrk-1 (Cel), lrrk2 (Dre)
- Gprk1: marker via orthology, IEA based on Grk2 (Rno), Grk3 (Rno)
- Cox10: implicated via orthology, IEA based on Cox10 (Mmu)
- Jheh3: implicated via orthology, IEA based on EPHX1 (Hsa)
- iPLA2-VIA: implicated via orthology, IEA based on PLA2G6 (Hsa)
- Decay: implicated via orthology, IEA based on CASP3 (Hsa)
- foxo: implicated, CEA (P{GD4348}unspecified) PMID:29529025; CEA (P{TRiP.HMS00793}unspecified) PMID:29529025; CEA (foxo<Δ94>) PMID:29529025; 1 more | implicated via orthology, IEA based on daf-16 (Cel)
- Nsf2: implicated, CEA (P{UAS-Nsf2.EQ}unspecified) PMID:12150502
- CG3556: implicated via orthology, IEA based on TCN2 (Hsa)
- Sirt1: implicated via orthology, IEA based on SIR2 (Sce)
- SdhAL: marker via orthology, IEA based on SDHA (Hsa)
- CG17140: marker via orthology, IEA based on VDAC1 (Hsa)
- Calr: implicated via orthology, IEA based on crt-1 (Cel)
- Scamp: implicated via orthology, IEA based on scamp5a (Dre)
- porin: marker via orthology, IEA based on VDAC1 (Hsa)
- Ho: implicated via orthology, IEA based on HMOX1 (Hsa)
- p38b (p38b MAP kinase): implicated via orthology, IEA based on pmk-1 (Cel)
- IA-2: implicated via orthology, IEA based on ida-1 (Cel)
- aux: implicated, CEA (P{GD7187}unspecified) PMID:39807990; CEA (P{KK100927}unspecified) PMID:28147270; CEA (P{GD7187}unspecified) PMID:28147270; 3 more | implicated via orthology, IEA based on DNAJC6 (Hsa)
- Yif1: implicated via orthology, IEA based on yif-1 (Cel)
- AstC-R1: implicated via orthology, IEA based on npr-24 (Cel)
- mbt: implicated, CEA (P{HD_CFD00807}unspecified) PMID:34125184; CEC (P{lacW}mbt<P1>) PMID:34125184
- TBPH: implicated via orthology, IEA based on TARDBP (Hsa)
- Gyf (Gigyf): implicated via orthology, IEA based on GIGYF2 (Hsa)
- Rab32: implicated via orthology, IEA based on RAB32 (Hsa) | implicated, CEA (Rab32<unspecified>) PMID:23395371
- lt: implicated via orthology, IEA based on vps-41 (Cel)
- p38c: implicated via orthology, IEA based on pmk-1 (Cel)
- CG4757: marker via orthology, IEA based on ACHE (Hsa)
- Septin2: implicated via orthology, IEA based on SEPTIN14 (Hsa)
- sgg (shaggy): implicated via orthology, IEA based on Gsk3b (Rno)
- spo: implicated via orthology, IEA based on CYP1A1 (Hsa)
- CG14882: implicated via orthology, IEA based on MTRR (Hsa)
- Grx1: implicated via orthology, IEA based on glrx-10 (Cel)
- Fer2: implicated, CEA (Mi{ET1}Fer2<MB09480>) PMID:29529025
- Ace: marker via orthology, IEA based on ACHE (Hsa)
- Akt: implicated, CEA (P{PZ}Akt<04226>) PMID:23959949; CEA (P{EPgy2}Akt<EY10012>) PMID:23959949 | implicated via orthology, IEA based on AKT1 (Hsa)
- CG2611: implicated via orthology, IEA based on TMEM230 (Hsa)
- Gba1a (Glucocerebrosidase 1a): implicated, CEA (Mi{ET1}Gba1a<MB02296>|Mi{ET1}Gba1b<MB03039>) PMID:27162249 | implicated via orthology, IEA based on GBA1 (Hsa)
- Nos (Nitric oxide synthase): marker via orthology, IEA based on NOS1 (Hsa)
- Egfr: marker via orthology, IEA based on EGFR (Hsa), ERBB2 (Hsa)
- SK: implicated via orthology, IEA based on Kcnn2 (Mmu)
- ptc: implicated via orthology, IEA based on ptc-1 (Cel)
- se: implicated via orthology, IEA based on GSTO1 (Hsa), GSTO2 (Hsa)
- PolG1: implicated via orthology, IEA based on POLG (Hsa)
- Septin4: marker via orthology, IEA based on SEPTIN4 (Hsa)
- Rme-8: implicated via orthology, IEA based on DNAJC13 (Hsa)
- Spn85F: marker via orthology, IEA based on SERPINF1 (Hsa)
- eIF4G1: implicated via orthology, IEA based on TIF4631 (Sce)
- GstT3: implicated via orthology, IEA based on GSTT1 (Hsa)
- ND-ASHI: marker via orthology, IEA based on NDUFB8 (Hsa)
- Dop1R1: marker via orthology, IEA based on DRD5 (Hsa), Drd1 (Rno) | implicated via orthology, IEA based on Drd1 (Rno)
- Synj: implicated, CEA (Synj<1>|Synj<2>) PMID:28331029; CEA (Synj<1>|Synj<2>|PBac{UAS-Synj.RQ}unspecified) PMID:28331029; CEA (Synj<1>|Synj<2>|PBac{UAS-Synj.CS}unspecified) PMID:28331029; 1 more | implicated via orthology, IEA based on SYNJ1 (Hsa)
- dlg1: marker via orthology, IEA based on Dlg1 (Rno), Dlg4 (Rno)
- Spn (Spinophilin): marker via orthology, IEA based on Ppp1r9b (Rno)
- RtcB: implicated via orthology, IEA based on rtcb-1 (Cel)
- Vha100-1: implicated, CEA (P{GD12710}unspecified) PMID:36835737
- Dop2R: implicated via orthology, IEA based on Drd2 (Mmu) | marker via orthology, IEA based on DRD3 (Hsa), Drd2 (Rno); IEA based on DRD3 (Hsa)
- Ogg1: marker via orthology, IEA based on OGG1 (Hsa)
- Srrm234: marker via orthology, IEA based on SRRM2 (Hsa)
- Ptx1: implicated via orthology, IEA based on Pitx3 (Mmu)
- Arpc3B: implicated via orthology, IEA based on Arpc3 (Rno)
- Sod3: implicated via orthology, IEA based on SOD1 (Hsa)
- Sod1: implicated via orthology, IEA based on SOD1 (Hsa)
- Hsp110: marker via orthology, IEA based on Hspa4 (Rno)
- Vps11: implicated via orthology, IEA based on PEP5 (Sce)
- GstT2: implicated via orthology, IEA based on GSTT1 (Hsa)
- Axn: implicated via orthology, IEA based on Axin2 (Rno)
- CG17139: marker via orthology, IEA based on VDAC1 (Hsa)
- dare (defective in the avoidance of repellents): implicated via orthology, IEA based on ARH1 (Sce)
- CG31954: implicated via orthology, IEA based on KLK6 (Hsa)
- Dcp-1: implicated via orthology, IEA based on CASP3 (Hsa)
- cno: marker via orthology, IEA based on AFDN (Hsa)
- Dred (Dctn1-related): implicated via orthology, IEA based on dctn1a (Dre)
- Drp1: implicated via orthology, IEA based on drp-1 (Cel)
- NAT1 (NAT1): implicated via orthology, IEA based on TIF4631 (Sce)
- VGlut: implicated, CEA (P{UAS-VGlut1.D}unspecified) PMID:29337309
- mt:ND1: marker via orthology, IEA based on MT-ND1 (Hsa)
- Hsc70-4: implicated via orthology, IEA based on HSPA8 (Hsa) | marker via orthology, IEA based on HSPA8 (Hsa), Hspa8 (Rno)
- comt: implicated, CEA (P{KK104679}unspecified) PMID:25519897; CEA (comt<4>) PMID:25519897; CEA (comt<6>) PMID:25519897; 2 more
- CG32264 (uncharacterized protein): implicated via orthology, IEA based on PHACTR2 (Hsa)
- Ih: marker via orthology, IEA based on Hcn3 (Rno)
- Gprk2 (G protein-coupled receptor kinase 2): marker via orthology, IEA based on GRK5 (Hsa), Grk5 (Rno), Grk6 (Rno) | implicated via orthology, IEA based on GRK5 (Hsa), GRK6 (Hsa)
- srl: implicated, CEA (P{KK100201}unspecified) PMID:28407521; CEA (P{SUPor-P}srl<KG08646>) PMID:28407521; CEA (P{EPgy2}srl<EY05931>) PMID:26502946 | implicated via orthology, IEA based on Ppargc1a (Mmu); IEA based on PPARGC1A (Hsa) | marker via orthology, IEA based on PPARGC1A (Hsa)
- nAChRalpha3: implicated via orthology, IEA based on CHRNB3 (Hsa)
- Sptr (Sepiapterin reductase): implicated via orthology, IEA based on Spr (Mmu)
- nAChRalpha4: implicated via orthology, IEA based on CHRNB3 (Hsa)
- Hr38: implicated via orthology, IEA based on NR4A2 (Hsa), Nr4a1 (Rno), Nr4a2 (Mmu)
- Hsp60A: marker via orthology, IEA based on Hspd1 (Rno)
- mts: marker via orthology, IEA based on PPP2CA (Hsa)
- Jheh2: implicated via orthology, IEA based on EPHX1 (Hsa)
- bsk (basket): implicated, CEA (bsk<1>) PMID:23959949; CEA (bsk<2>) PMID:23959949
- Porin2: marker via orthology, IEA based on VDAC1 (Hsa)
- Ccn (Ccn): marker via orthology, IEA based on Ccn2 (Rno)
- mt:ATPase6: implicated via orthology, IEA based on MT-ATP6 (Hsa)
- cocoon: implicated via orthology, IEA based on TARDBP (Hsa)
- Sec22: implicated via orthology, IEA based on sec-22 (Cel)
- SdhA: marker via orthology, IEA based on SDHA (Hsa)
- Pdxk (Pyridoxal kinase): implicated, CEA (P{KK108240}unspecified) PMID:28606139
- rl: implicated via orthology, IEA based on MAPK1 (Hsa), MAPK3 (Hsa)
- Drice (Death related ICE-like caspase): implicated via orthology, IEA based on CASP3 (Hsa)
- Tbh: marker via orthology, IEA based on DBH (Hsa) | implicated via orthology, IEA based on DBH (Hsa)
- Pi3K59F: implicated via orthology, IEA based on VPS34 (Sce)
- Tsp74F: implicated via orthology, IEA based on tsp-17 (Cel)
- nAChRalpha1: implicated via orthology, IEA based on CHRNB3 (Hsa)
- Tango14: implicated, CEA (P{GD481}unspecified) PMID:35695805; CEA (P{TRiP.JF01144}unspecified) PMID:30348779; CEA (P{GD481}unspecified) PMID:30348779; 2 more
- ND-B16.6: marker via orthology, IEA based on NDUFA13 (Hsa)
- p38a: implicated via orthology, IEA based on pmk-1 (Cel)
- Miro: implicated, CEA (P{UAS-Miro.Myc}unspecified) PMID:30185553; CEA (Miro<Sd26>|Miro<Sd32>) PMID:25376463; CEA (P{UAS-Miro.S66E.Myc}unspecified) PMID:30185553; 1 more | implicated via orthology, IEA based on GEM1 (Sce)
- Hsc70-5: implicated, CEA (P{KK100233}unspecified) PMID:33404278; CEA (P{GD13957}unspecified) PMID:33404278 | implicated via orthology, IEA based on HSPA9 (Hsa), SSC1 (Sce); IEA based on HSPA9 (Hsa) | marker via orthology, IEA based on HSPA9 (Hsa)
- AnxB9: marker via orthology, IEA based on ANXA5 (Hsa)
- Manf: implicated via orthology, IEA based on manf-1 (Cel)
- Hsp60D: marker via orthology, IEA based on Hspd1 (Rno)

Shown not to apply (2):
- Pink1 : not implicated, CEA (Pink1<B9>|Vps35<MH20>) PMID:26251041; CEA (Pink1<B9>|Vps35<E42>) PMID:26251041
- Vps35 : not implicated, CEA (Pink1<B9>|Vps35<MH20>) PMID:26251041; CEA (Pink1<B9>|Vps35<E42>) PMID:26251041

Further genes annotated to more specific terms (16):
Atx2, CG2104, CG7772, CG7900, CG8176, CG8509, DAT, Marf, ntc, Psn, Ptpa, Rab39, Sap-r, Tbp, Trpm, UQCR-C1
